GO term: amylo-alpha-1,6-glucosidase activity
Species: Xenopus laevis
Database: Gene Ontology annotations
Description: Catalysis of the hydrolysis of (1->6)-alpha-D-glucosidic branch linkages in glycogen phosphorylase limit dextrin. Limit dextrin is the highly branched core that remains after exhaustive treatment of glycogen with glycogen phosphorylase. It is formed because these enzymes cannot hydrolyze the (1->6) glycosidic linkages present.
Identifier: GO:0004135
Synonyms: amylo-1,6-glucosidase activity
Parent terms: is a alpha-glucosidase activity
Aspect: molecular function
Evidence codes: IEA electronic annotation

Genes annotated directly (2):
- agl.L (amylo-alpha-1,6-glucosidase and 4-alpha-glucanotransferase L homeolog): enables, IEA
- agl.S (amylo-alpha-1,6-glucosidase and 4-alpha-glucanotransferase S homeolog): enables, IEA
